sensory perception of smell (GO:0007608)
Drosophila melanogaster, FlyEnrichr library GO Biological Process 2018

Set type: genes annotated to a Gene Ontology biological process

Genes (129):
Obp83a Obp19b Or2a Obp83g Obp99a Obp56a Or65a Or63a Obp56f Ir75a TkR99D Orco Or92a Or43b Obp51a Obp28a Or82a Or83c Or24a Or85c Obp83ef pdm3 Or13a Ir92a Or22c
SKIP Or46a Obp99d Obp56i Or65c Obp19c Or47a Or42b Or1a sws Or33b Or67d Or85f Or59b Obp56h Klp68D Or22b Or59a Obp57e Oct-TyrR Obp85a if Obp69a Or74a Obp57d
mys Klp64D Kap3 geko acj6 Ir8a Or67a Obp83cd Obp83b Or56a Cyp6w1 Or43a Obp8a Obp56c Snmp1 Obp56e Or85e Or65b ATP8B eag Obp99c Or9a Or33a Or71a Or42a
Or49a Or85b Or35a Obp56d Or69a Or83a Arr2 Obp56g Obp19a Or88a Ir76a Or94a Galphaq Obp99b Or98a OS9 Ir76b Or10a Or67c Or98b Antdh Or19a Or59c Or45a Or85a
Or19b Ir84a lush Obp56b Or23a Or7a Dyrk2 Or49b Or85d Obp19d Or94b Cam Amt iav Ir25a Or67b Or22a Or45b Or47b Or30a mew Tk rdgB Or33c Obp47a
rdgA Obp57c Obp44a Arr1
